GO term: substantia propria of cornea development
Species: Canis lupus familiaris
Database: Gene Ontology annotations
Description: The process whose specific outcome is the progression of a substantia propria of cornea over time, from its formation to the mature structure.
Identifier: GO:1903701
Synonyms: corneal stroma development; stroma of cornea development
Parent terms: is a animal gross anatomical part developmental process
Aspect: biological process
Evidence codes: IEA electronic annotation

Genes annotated directly (1):
- TGFB2 (transforming growth factor beta 2): involved in, IEA
